ZNF576 (zinc finger protein 576)
Homo sapiens, ChEA3 tissue library, liver

Content: genes co-expressed with the factor in samples of this tissue

Co-expressed genes (300):
MRPL53, COX7A2, SWSAP1, BOLA3, BCCIP, SPAG7, RABAC1, CCDC167, THYN1, MRPS22, POP5, FIS1, UQCR10, NOP10, PSMB7, CHURC1-FNTB, EIF2B3, PRDX5, PSME1, LAMTOR2, PSMD9, COPE, WDR25, NSMCE1, RNF25,
IMP4, C1orf50, MTIF3, LENG1, ZNF622, STOML2, UQCC3, TRAPPC2L, PTS, GCHFR, PARD6A, ASIP, RP11-762I7.5, TRMT61B, IAH1, MRPL39, PMF1-BGLAP, RP11-286N22.8, MRPL47, MRM3, ZDHHC12, TSLIG1, CUTC, PNPLA4, TMEM59,
RBM34, TMEM223, ZNF2, TMED1, PDRG1, NDUFV2, SDF2L1, MRPS11, DYRK4, UBE2J2, TMEM138, C12orf43, RABEPK, PTPMT1, TEX264, CCDC124, NUBP1, TRPT1, AIMP1, NSMCE4A, TUFM, PSMB2, ELP4, INMT-MINDY4, RBIS,
ECSIT, ARPC4-TTLL3, UQCRC1, HSPBP1, TIMM13, ZFP91-CNTF, TOR2A, MTMR14, CREB3, MRPL4, GUK1, BUD31, WASHC3, NOC4L, GET3, CHCHD6, NUBP2, LIPT2, CES1P1, FAM229B, RRP36, NUDT6, ZNF396, MRPL15, NDUFA3,
DHX40P1, EIF1P7, NOP16, CHURC1, RPL23AP54, BTBD16, SAMM50, LSM10, ARPC5L, MRPL52, BAD, MRPS24, SPA17, TACO1, DEFB107A, AGPAT5P1, CDY20P, FAM197Y1P, GU182351.11, RCC2P2, RP11-408E5.8, RPL18AP17, USP9YP33, WI2-2221J1.1, CATSPER3,
POLR1C, GLRX3, MISO1, SNRNP25, ZNRD2, IFT27, PAK1IP1, MICOS13, HDDC2, OR6C66P, PUSL1, RP11-110F24.1, RP11-485B17.12, COPS6, MRPS10, PIH1D1, OR8H3, OCEL1, MRPL21, AC097463.2, RP11-5C23.4, OR5M12P, RP5-1193P9.4, RP1-249C1.1, AC133104.2,
AC009237.6, IGHV3-50, MICC, OR4X7P, RP11-1118M6.2, RP11-12K11.1, RP5-1193P9.2, RP11-324E6.4, SELENOS, WBP1LP5, OR5AL1, PBDC1, FCN2, SLC20A1P3, GOSR2, AC007115.3, RP11-569H17.1, RP11-56P9.8, RP11-419L9.1, UBE2V1P7, RP11-656A10.1, AC079395.1, CTD-3051L14.14, HLA-DQB3, IGHVII-51-2,
IGHVII-67-1, IGKV3-34, RAC1P6, RP11-107P7.2, RP11-700E23.3, RP11-774G5.1, RP11-790L1.3, RP5-1114G22.1, TXNL1P1, RP11-148O7.2, RP11-168J5.2, OR4A10P, PRDX4P1, RP11-341A22.1, MTND4LP25, AC018892.8, DEFB106B, IGHVIII-5-2, KRTAP9-11P, MTND4LP31, OR4R1P, RP1-276J11.3, RP13-324D24.1, IGHV8-51-1, RP11-24P24.1,
RP11-157E21.2, AUP1, RP1-197O17.3, TTLL11, SGF29, RP11-439I14.3, TSKS, MTND4P3, SSX19P, VN1R31P, RP11-75A5.1, ANAPC15, RP11-167P23.2, CDY19P, CYCSP26, USP9YP36, AC092578.1, ABHD17AP8, AC087651.1, OR4P4, PSMC1P13, RP11-510D21.2, RP4-657M3.2, LOC102724594, AL591704.7,
RP11-5K16.3, RP13-359K18.1, KRTAP23-1, RP11-483E23.5, AC009237.13, RP11-737F10.1, GLUD1P9, RP5-1004I9.2, TARBP2, CT476828.1, CT476828.10, CT476828.12, CT476828.13, CT476828.14, CT476828.16, CT476828.17, CT476828.18, CT476828.19, CT476828.2, CT476828.23, CT476828.24, CT476828.25, CT476828.3, CT476828.4, CT476828.6,
CT476828.9, OR8I4P, RP11-384D10.1, CH17-132F21.4, RP11-380N8.6, CTC-360J11.5, DEFB108D, GS1-388B5.8, MTCO1P44, OR4A45P, RP11-139F9.1, RP11-275O4.4, RP11-72M10.2, UBE2V1P10, RPL22L1, LL22NC03-84E4.8, AC013442.1, BRD9P1, DEFB105B, IGHVIII-67-3, LCE3B, OR5BM1P, PGAM3P, RP11-196I18.2, RP11-338I24.1,
RP11-478L17.1, RP11-758H6.1, RP4-555N2.4, LL22NC03-123E1.5, AC009161.1, CTD-2351A8.1, MTND1P7, RP11-27G13.5, RP11-313I2.6, RP11-490P13.2, RP11-657G5.2, RP11-80F22.16, SNRPFP3, SS18L2P2, ABC9-43961700F1.1, AC004866.1, AC005042.1, AC006133.3, AC006499.9, AC007322.5, AC008622.1, AC008641.1, AC009121.1, LINC03052, AC010086.5
